# BUTALBITAL

Organism: Homo sapiens
Source: Harmonizome dataset DGIdb Drug Targets 2026
Set type: drug
Association: protein-drug associations by data aggregation and curation
Measurement: association by data aggregation

A member of the class of barbiturates that is barbituric acid in which the hydrogens at position 5 are substituted by an allyl group and an isobutyl group. Frequently combined with other medicines, such as aspirin, paracetamol and codeine, it is used for treatment of pain and headache. (Chemical Entities of Biological Interest Ontology, CHEBI_102524)

Genes (20):
- GRIK2 (glutamate ionotropic receptor kainate type subunit 2)
- GRIA2 (glutamate ionotropic receptor AMPA type subunit 2)
- CHRNA4 (cholinergic receptor nicotinic alpha 4 subunit)
- GABRA1 (gamma-aminobutyric acid type A receptor subunit alpha1)
- GABRA4 (gamma-aminobutyric acid type A receptor subunit alpha4)
- GABRA6 (gamma-aminobutyric acid type A receptor subunit alpha6)
- CHRNA7 (cholinergic receptor nicotinic alpha 7 subunit)
- GABRA3 (gamma-aminobutyric acid type A receptor subunit alpha3)
- GABRA2 (gamma-aminobutyric acid type A receptor subunit alpha2)
- GABRA5 (gamma-aminobutyric acid type A receptor subunit alpha5)
- GABRQ (gamma-aminobutyric acid type A receptor subunit theta)
- GABRG1 (gamma-aminobutyric acid type A receptor subunit gamma1)
- GABRE (gamma-aminobutyric acid type A receptor subunit epsilon)
- GABRD (gamma-aminobutyric acid type A receptor subunit delta)
- GABRB3 (gamma-aminobutyric acid type A receptor subunit beta3)
- GABRB1 (gamma-aminobutyric acid type A receptor subunit beta1)
- GABRG2 (gamma-aminobutyric acid type A receptor subunit gamma2)
- GABRP (gamma-aminobutyric acid type A receptor subunit pi)
- GABRB2 (gamma-aminobutyric acid type A receptor subunit beta2)
- GABRG3 (gamma-aminobutyric acid type A receptor subunit gamma3)

Link: https://dgidb.org/results?searchType=drug&searchTerms=BUTALBITAL
